Organism: Homo sapiens
Source: miEAA, NPInter mature

microRNAs (6):
- hsa-miR-6504-3p
- hsa-miR-146b-5p
- hsa-miR-7153-5p
- hsa-miR-370-3p
- hsa-miR-3064-3p
- hsa-miR-146a-3p

microRNA set: AC118754.4
